# Chronic lymphoproliferative disorder of natural killer cells

Organism: Homo sapiens
Source: Orphanet rare diseases and associated genes

A rare large granular lymphocyte leukemia characterized by persistent (> 6 months) natural killer cell lymphocytosis in the absence of clinical diagnosis of leukemia/lymphoma, autoimmune disease, or chronic viral infections. The clinical course is variable, but generally indolent. Patients often remain asymptomatic, or may present with clinical manifestations including vasculitic skin lesions, neutropenic infections, musculoskeletal symptoms, peripheral neuropathy, or splenomegaly.

Associated genes (1):
- STAT3 (signal transducer and activator of transcription 3): disease-causing germline mutation(s), PMID:29385279

Identifier: ORPHA:512017
Parent terms: is a Large granular lymphocyte leukemia
